GO term: positive regulation of L-glutamate import across plasma membrane
Species: Rattus norvegicus
Database: Gene Ontology annotations
Description: Any process that activates or increases the frequency, rate or extent of L-glutamate import into a cell.
Identifier: GO:0002038
Synonyms: up regulation of L-glutamate import; up-regulation of L-glutamate import; up-regulation of L-glutamate transport; upregulation of L-glutamate import
Parent terms: is a regulation of L-glutamate import across plasma membrane; is a positive regulation of organic acid transport; is a positive regulation of transmembrane transport; is a positive regulation of amino acid transport
Regulates: positively regulates L-glutamate import across plasma membrane
Child terms with annotated genes: positive regulation of glutamate uptake involved in transmission of nerve impulse (2)
Aspect: biological process
Evidence codes: IEA electronic annotation; IMP mutant phenotype; ISO sequence orthology

Genes annotated directly (3):
- Arl6ip1 (ARL6 interacting reticulophagy regulator 1): involved in, IEA; ISO
- Arhgef11 (Rho guanine nucleotide exchange factor 11): involved in, IMP PMID:11242047
- Psen1 (presenilin 1): acts upstream of or within, ISO

Further genes annotated to more specific terms (2):
- Slc17a8 (solute carrier family 17 member 8)
- Itgb1 (integrin subunit beta 1)
